# Monocrotaline

Organism: Homo sapiens
Source: Harmonizome dataset CTD Gene-Chemical Interactions
Set type: chemical
Association: gene-chemical associations by manual literature curation
Measurement: association by literature curation

A pyrrolizidine alkaloid that has formula C16H23NO6. (Chemical Entities of Biological Interest Ontology, CHEBI_6980)

Genes (35):
- AGT (angiotensinogen)
- AKT1 (AKT serine/threonine kinase 1)
- ATM (ATM serine/threonine kinase)
- BMPR2 (bone morphogenetic protein receptor type 2)
- CASP3 (caspase 3)
- CCL2 (C-C motif chemokine ligand 2)
- CCL5 (C-C motif chemokine ligand 5)
- CDKN1A (cyclin dependent kinase inhibitor 1A)
- CTNNB1 (catenin beta 1)
- CXCL10 (C-X-C motif chemokine ligand 10)
- CXCL16 (C-X-C motif chemokine ligand 16)
- CYP2C19 (cytochrome P450 family 2 subfamily C member 19)
- CYP3A4 (cytochrome P450 family 3 subfamily A member 4)
- EDN1 (endothelin 1)
- FOXO3 (forkhead box O3)
- GFAP (glial fibrillary acidic protein)
- GSTM1 (glutathione S-transferase mu 1)
- IL10 (interleukin 10)
- IL1A (interleukin 1 alpha)
- IL1B (interleukin 1 beta)
- IL6 (interleukin 6)
- LEP (leptin)
- MKI67 (marker of proliferation Ki-67)
- NOS3 (nitric oxide synthase 3)
- NPPB (natriuretic peptide B)
- PRKDC (protein kinase, DNA-activated, catalytic subunit)
- PRKG1 (protein kinase cGMP-dependent 1)
- SLC22A1 (solute carrier family 22 member 1)
- SLC6A4 (solute carrier family 6 member 4)
- SMAD1 (SMAD family member 1)
- TF (transferrin)
- TNF (tumor necrosis factor)
- TUBB3 (tubulin beta 3 class III)
- VCAM1 (vascular cell adhesion molecule 1)
- VEGFA (vascular endothelial growth factor A)

Link: http://ctdbase.org/detail.go?type=chem&acc=D016686
